microRNA set: RAGE receptor binding (GO:0050786)
Species: Mus musculus
Database: miEAA, GO Annotations indirect mature

microRNAs (25):
mmu-miR-106a-5p, mmu-miR-1195, mmu-miR-1197-3p, mmu-miR-135a-5p, mmu-miR-142a-3p, mmu-miR-15a-5p, mmu-miR-16-5p, mmu-miR-17-5p, mmu-miR-1929-5p, mmu-miR-1936, mmu-miR-200b-3p, mmu-miR-20a-5p, mmu-miR-212-3p, mmu-miR-216a-5p, mmu-miR-216b-5p, mmu-miR-290a-5p, mmu-miR-292a-5p, mmu-miR-297a-5p, mmu-miR-298-5p, mmu-miR-3089-5p, mmu-miR-335-3p, mmu-miR-344-3p, mmu-miR-344c-3p, mmu-miR-541-5p, mmu-miR-709
